microRNA set: SMPD4
Species: Homo sapiens
Database: miEAA, NPInter mature

microRNAs (17):
- hsa-miR-196b-3p
- hsa-miR-331-3p
- hsa-miR-3529-5p
- hsa-miR-370-3p
- hsa-miR-378a-5p
- hsa-miR-378b
- hsa-miR-378c
- hsa-miR-378d
- hsa-miR-378e
- hsa-miR-378f
- hsa-miR-378h
- hsa-miR-378i
- hsa-miR-379-3p
- hsa-miR-422a
- hsa-miR-4297
- hsa-miR-4458
- hsa-miR-4500
